Organism: Homo sapiens
Source: Enrichr library GO Biological Process 2026
Set type: genes annotated to a Gene Ontology biological process
Resource: http://www.geneontology.org/

Genes (10):
CD274 CRTAM DAPL1 HFE HLA-A HLA-E IRF1 LILRB1 MAPK8IP1 SH3RF1

Gene set: Regulation of CD8-positive, Alpha-Beta T Cell Activation (GO:2001185)
